Organism: Homo sapiens
Source: miEAA, GO Annotations indirect mature

microRNAs (12):
- hsa-miR-135b-3p
- hsa-miR-203a-3p
- hsa-miR-222-3p
- hsa-miR-26b-5p
- hsa-miR-3674
- hsa-miR-3929
- hsa-miR-4438
- hsa-miR-4478
- hsa-miR-5680
- hsa-miR-6806-5p
- hsa-miR-92a-3p
- hsa-miR-92b-3p

microRNA set: cellular response to glyoxal (GO:0036471)
